# vascular endothelial growth factor receptor 2 binding (GO:0043184)

Organism: Rattus norvegicus
Source: miEAA, GO Annotations indirect mature

microRNAs (4):
- rno-miR-29a-3p
- rno-miR-150-5p
- rno-miR-203a-3p
- rno-miR-29b-3p
